KO52
Homo sapiens, Harmonizome dataset CCLE Cell Line Gene Mutation Profiles

cell line derived from haematopoietic_and_lymphoid_tissue (Cancer Cell Line Encyclopedia)

Set type: cell line
Association: gene-cell line associations by mutation of gene in cell line
Measurement: gene mutation by hybrid capture sequencing

Genes (89):
- AAK1 (AP2 associated kinase 1)
- ABCC3 (ATP binding cassette subfamily C member 3)
- ABL2 (ABL proto-oncogene 2, non-receptor tyrosine kinase)
- ADAM28 (ADAM metallopeptidase domain 28)
- ADGRG4 (adhesion G protein-coupled receptor G4)
- AKAP12 (A-kinase anchoring protein 12)
- ALPK1 (alpha kinase 1)
- ALPK3 (alpha kinase 3)
- ASH2L (ASH2 like, histone lysine methyltransferase complex subunit)
- ASPH (aspartate beta-hydroxylase)
- AURKC (aurora kinase C)
- CACNB2 (calcium voltage-gated channel auxiliary subunit beta 2)
- CDK11B (cyclin dependent kinase 11B)
- CEBPA (CCAAT enhancer binding protein alpha)
- CLTCL1 (clathrin heavy chain like 1)
- CPAMD8 (C3 and PZP like alpha-2-macroglobulin domain containing 8)
- CTBP2 (C-terminal binding protein 2)
- CTSV (cathepsin V)
- CXCL12 (C-X-C motif chemokine ligand 12)
- DGKB (diacylglycerol kinase beta)
- EIF4G1 (eukaryotic translation initiation factor 4 gamma 1)
- EPHA6 (EPH receptor A6)
- ETV1 (ETS variant transcription factor 1)
- FLI1 (Fli-1 proto-oncogene, ETS transcription factor)
- FLT4 (fms related receptor tyrosine kinase 4)
- FMO4 (flavin containing dimethylaniline monoxygenase 4)
- FN1 (fibronectin 1)
- FOXP1 (forkhead box P1)
- GRIA3 (glutamate ionotropic receptor AMPA type subunit 3)
- GUCY2C (guanylate cyclase 2C)
- HIF1A (hypoxia inducible factor 1 subunit alpha)
- HNF1A (HNF1 homeobox A)
- ILK (integrin linked kinase)
- IRAK4 (interleukin 1 receptor associated kinase 4)
- ITGB1 (integrin subunit beta 1)
- ITPR2 (inositol 1,4,5-trisphosphate receptor type 2)
- KIAA1549 (KIAA1549)
- KLK7 (kallikrein related peptidase 7)
- KMT2C (lysine methyltransferase 2C)
- LAMP1 (lysosome associated membrane protein 1)
- LATS2 (large tumor suppressor kinase 2)
- MAML3 (mastermind like transcriptional coactivator 3)
- MAP3K10 (mitogen-activated protein kinase kinase kinase 10)
- MAP3K14 (mitogen-activated protein kinase kinase kinase 14)
- MAP3K5 (mitogen-activated protein kinase kinase kinase 5)
- MCL1 (MCL1 apoptosis regulator, BCL2 family member)
- MECOM (MDS1 and EVI1 complex locus)
- MSH6 (mutS homolog 6)
- MYH11 (myosin heavy chain 11)
- MYO18B (myosin XVIIIB)
- NCAM1 (neural cell adhesion molecule 1)
- NCOA3 (nuclear receptor coactivator 3)
- NEK3 (NIMA related kinase 3)
- NFIA (nuclear factor I A)
- NIN (ninein)
- NPM1 (nucleophosmin 1)
- NPR1 (natriuretic peptide receptor 1)
- NR1H2 (nuclear receptor subfamily 1 group H member 2)
- NRAS (NRAS proto-oncogene, GTPase)
- NRBP2 (nuclear receptor binding protein 2)
- PAX3 (paired box 3)
- PAXIP1 (PAX interacting protein 1)
- PCDH15 (protocadherin related 15)
- PDE4DIP (phosphodiesterase 4D interacting protein)
- PGR (progesterone receptor)
- PHIP (PHIP subunit of CUL4-Ring ligase complex)
- PIK3C2A (phosphatidylinositol-4-phosphate 3-kinase catalytic subunit type 2 alpha)
- PIK3C2G (phosphatidylinositol-4-phosphate 3-kinase catalytic subunit type 2 gamma)
- PRCC (proline rich mitotic checkpoint control factor)
- PRKDC (protein kinase, DNA-activated, catalytic subunit)
- RECQL4 (RecQ like helicase 4)
- RHOA (ras homolog family member A)
- RXRA (retinoid X receptor alpha)
- SMG1 (SMG1 nonsense mediated mRNA decay associated PI3K related kinase)
- SP140 (SP140 nuclear body protein)
- STRADA (STE20 related adaptor alpha)
- TBCK (TBC1 domain containing kinase)
- TLK1 (tousled like kinase 1)
- TMEM123 (transmembrane protein 123)
- TNNI3K (TNNI3 interacting kinase)
- TP53 (tumor protein p53)
- TP63 (tumor protein p63)
- TRPM8 (transient receptor potential cation channel subfamily M member 8)
- TTN (titin)
- TYRO3 (TYRO3 protein tyrosine kinase)
- VEGFC (vascular endothelial growth factor C)
- WLS (Wnt ligand secretion mediator)
- WRN (WRN RecQ like helicase)
- XIAP (X-linked inhibitor of apoptosis)
